Organism: Homo sapiens
Source: Harmonizome dataset GO Biological Process Annotations 2015
Set type: biological process

Genes (132):
- ECI1 (enoyl-CoA delta isomerase 1)
- SCP2 (sterol carrier protein 2)
- GBA2 (glucosylceramidase beta 2)
- APOC3 (apolipoprotein C3)
- CYP4A11 (cytochrome P450 family 4 subfamily A member 11)
- LIPG (lipase G, endothelial type)
- MT3 (metallothionein 3)
- PLA2G4E (phospholipase A2 group IVE)
- PLA2G4A (phospholipase A2 group IVA)
- ABCD2 (ATP binding cassette subfamily D member 2)
- MMAA (metabolism of cobalamin associated A)
- ADIPOQ (adiponectin, C1Q and collagen domain containing)
- PLCG1 (phospholipase C gamma 1)
- HADHB (hydroxyacyl-CoA dehydrogenase trifunctional multienzyme complex subunit beta)
- LPIN1 (lipin 1)
- CPT2 (carnitine palmitoyltransferase 2)
- LIPE (lipase E, hormone sensitive type)
- PPP1CC (protein phosphatase 1 catalytic subunit gamma)
- SLC25A17 (solute carrier family 25 member 17)
- ACOX2 (acyl-CoA oxidase 2)
- ECHS1 (enoyl-CoA hydratase, short chain 1)
- ACOXL (acyl-CoA oxidase like)
- APOB (apolipoprotein B)
- NAPEPLD (N-acyl phosphatidylethanolamine phospholipase D)
- ABCD1 (ATP binding cassette subfamily D member 1)
- SLC27A2 (solute carrier family 27 member 2)
- ACADL (acyl-CoA dehydrogenase long chain)
- PLCG2 (phospholipase C gamma 2)
- PNLIPRP2 (pancreatic lipase related protein 2 (gene/pseudogene))
- GBA3 (glucosylceramidase beta 3 (gene/pseudogene))
- ECH1 (enoyl-CoA hydratase 1)
- SLC27A4 (solute carrier family 27 member 4)
- ACOT7 (acyl-CoA thioesterase 7)
- ACOD1 (aconitate decarboxylase 1)
- PHYH (phytanoyl-CoA 2-hydroxylase)
- MMUT (methylmalonyl-CoA mutase)
- SMPDL3B (sphingomyelin phosphodiesterase acid like 3B)
- PEX7 (peroxisomal biogenesis factor 7)
- CYP26C1 (cytochrome P450 family 26 subfamily C member 1)
- LPL (lipoprotein lipase)
- HADHA (hydroxyacyl-CoA dehydrogenase trifunctional multienzyme complex subunit alpha)
- APOA2 (apolipoprotein A2)
- HAO1 (hydroxyacid oxidase 1)
- MGLL (monoglyceride lipase)
- PCCB (propionyl-CoA carboxylase subunit beta)
- CPT1B (carnitine palmitoyltransferase 1B)
- ABCD3 (ATP binding cassette subfamily D member 3)
- ABHD6 (abhydrolase domain containing 6, acylglycerol lipase)
- PLA2G4C (phospholipase A2 group IVC)
- ACOX1 (acyl-CoA oxidase 1)
- CPT1A (carnitine palmitoyltransferase 1A)
- ACADS (acyl-CoA dehydrogenase short chain)
- PPT1 (palmitoyl-protein thioesterase 1)
- ACOX3 (acyl-CoA oxidase 3, pristanoyl)
- PRKACB (protein kinase cAMP-activated catalytic subunit beta)
- EHHADH (enoyl-CoA hydratase and 3-hydroxyacyl CoA dehydrogenase)
- HACL1 (2-hydroxyacyl-CoA lyase 1)
- LPIN3 (lipin 3)
- AKR1B10 (aldo-keto reductase family 1 member B10)
- ACADVL (acyl-CoA dehydrogenase very long chain)
- PEX2 (peroxisomal biogenesis factor 2)
- ENPP2 (ectonucleotide pyrophosphatase/phosphodiesterase 2)
- NEU2 (neuraminidase 2)
- MCEE (methylmalonyl-CoA epimerase)
- SESN2 (sestrin 2)
- DAGLA (diacylglycerol lipase alpha)
- SRD5A3 (steroid 5 alpha-reductase 3)
- INPP5F (inositol polyphosphate-5-phosphatase F)
- PCCA (propionyl-CoA carboxylase subunit alpha)
- HADH (hydroxyacyl-CoA dehydrogenase)
- PPP1CA (protein phosphatase 1 catalytic subunit alpha)
- ENPP7 (ectonucleotide pyrophosphatase/phosphodiesterase 7)
- BCO2 (beta-carotene oxygenase 2)
- ACER1 (alkaline ceramidase 1)
- PRKACA (protein kinase cAMP-activated catalytic subunit alpha)
- CROT (carnitine O-octanoyltransferase)
- NEU4 (neuraminidase 4)
- CPS1 (carbamoyl-phosphate synthase 1)
- PNPLA3 (patatin like domain 3, 1-acylglycerol-3-phosphate O-acyltransferase)
- SGPL1 (sphingosine-1-phosphate lyase 1)
- ABHD5 (abhydrolase domain containing 5, lysophosphatidic acid acyltransferase)
- LIPC (lipase C, hepatic type)
- CRAT (carnitine O-acetyltransferase)
- LEP (leptin)
- GLA (galactosidase alpha)
- GALC (galactosylceramidase)
- ACAA1 (acetyl-CoA acyltransferase 1)
- APOA5 (apolipoprotein A5)
- LPIN2 (lipin 2)
- AMACR (alpha-methylacyl-CoA racemase)
- HEXB (hexosaminidase subunit beta)
- SMPD3 (sphingomyelin phosphodiesterase 3)
- ETFDH (electron transfer flavoprotein dehydrogenase)
- PNPLA2 (patatin like domain 2, triacylglycerol lipase)
- ACADM (acyl-CoA dehydrogenase medium chain)
- BDH2 (3-hydroxybutyrate dehydrogenase 2)
- CYP1B1 (cytochrome P450 family 1 subfamily B member 1)
- CYP26B1 (cytochrome P450 family 26 subfamily B member 1)
- CYP26A1 (cytochrome P450 family 26 subfamily A member 1)
- FABP4 (fatty acid binding protein 4)
- CPT1C (carnitine palmitoyltransferase 1C)
- PPARD (peroxisome proliferator activated receptor delta)
- CYP4F3 (cytochrome P450 family 4 subfamily F member 3)
- SIRT2 (sirtuin 2)
- PLIN1 (perilipin 1)
- PRKACG (protein kinase cAMP-activated catalytic subunit gamma)
- APOE (apolipoprotein E)
- PLA2G15 (phospholipase A2 group XV)
- CYP4F2 (cytochrome P450 family 4 subfamily F member 2)
- ACAD11 (acyl-CoA dehydrogenase family member 11)
- FAAH (fatty acid amide hydrolase)
- CYP4F12 (cytochrome P450 family 4 subfamily F member 12)
- NAGA (alpha-N-acetylgalactosaminidase)
- DECR1 (2,4-dienoyl-CoA reductase 1)
- PEX13 (peroxisomal biogenesis factor 13)
- AKR1C3 (aldo-keto reductase family 1 member C3)
- SMPDL3A (sphingomyelin phosphodiesterase acid like 3A)
- ABHD12 (abhydrolase domain containing 12, lysophospholipase)
- SMPD1 (sphingomyelin phosphodiesterase 1)
- GM2A (ganglioside GM2 activator)
- HSD17B4 (hydroxysteroid 17-beta dehydrogenase 4)
- ACOT8 (acyl-CoA thioesterase 8)
- PLA2G4D (phospholipase A2 group IVD)
- SPHK1 (sphingosine kinase 1)
- NEU3 (neuraminidase 3)
- PRDX6 (peroxiredoxin 6)
- SMPD4 (sphingomyelin phosphodiesterase 4)
- GBA1 (glucosylceramidase beta 1)
- PNPLA8 (patatin like domain 8, phospholipase A2)
- ANGPTL3 (angiopoietin like 3)
- PPP1CB (protein phosphatase 1 catalytic subunit beta)
- PLA2G4F (phospholipase A2 group IVF)

Gene list: cellular lipid catabolic process
The chemical reactions and pathways resulting in the breakdown of lipids, as carried out by individual cells. (Gene Ontology, GO_0044242)
Link: http://amigo.geneontology.org/amigo/term/GO:0044242
